# left-right

Organism: Caenorhabditis elegans
Source: WormEnrichr library Anatomy AutoRIF Predicted zscore
Set type: genes predicted for the term from their co-expression with genes already linked to it

Genes (200):
aat-3, acy-1, aex-3, afd-1, agr-1, alr-1, anoh-2, apa-2, arrd-4, ast-1, attf-4, B0198.3, B0228.6, bet-2, bug-1, C05E11.3, C06B8.7, C14A11.2, C29H12.6, C35E7.4, cam-1, cbp-1, cdh-9, ced-11, ceh-20,
ceh-31, ceh-6, cest-19, cfi-1, cfz-2, cgef-1, chd-3, chd-7, che-12, che-2, che-3, cls-3, cmk-1, cnt-2, coh-1, cpna-5, crb-1, ctbp-1, cutl-26, daf-19, daf-3, ddr-1, ddr-2, dep-1, dgn-1,
din-1, dip-2, dlg-1, dpy-21, dpy-22, dpy-27, dsh-1, dyf-1, ebax-1, efn-4, egl-2, egl-30, elks-1, eri-12, exc-7, eya-1, F07A5.4, F10E7.9, F20C5.6, F25F8.1, F26F12.3, F28E10.1, F33G12.6, F38B6.6, F46H5.4,
F47G4.4, F53B3.5, F53C3.5, F54C8.6, F54E4.3, fmi-1, fmil-1, gap-2, gei-4, gei-8, gogo-1, grdn-1, grk-1, hlb-1, hst-3.2, igcm-2, igcm-3, inso-1, jac-1, jip-1, jmjd-3.1, jnk-1, K09F5.6, kal-1, lad-2,
ldb-1, let-526, lgl-1, lim-4, lin-17, lin-59, lrch-1, lron-11, mab-20, madd-2, madd-4, magi-1, mapk-15, max-1, mec-8, mig-10, mig-38, miz-1, myrf-2, ncam-1, ncx-3, nhl-3, nlr-1, nrx-1, nsy-1,
pac-1, pag-3, pha-4, plx-2, pqn-41, ptp-1, ptp-3, ptrg-1, qui-1, R04E5.8, rgs-6, rig-1, rig-5, rpi-2, rpm-1, sad-1, sax-3, scd-1, scpl-3, sdn-1, set-16, set-19, shn-1, slo-1, sma-9,
sor-1, spc-1, sup-26, sup-37, syd-1, syd-2, syd-9, syg-1, syg-2, T28D6.4, tbx-2, ten-1, toca-1, toe-4, tol-1, ttx-1, ttyh-1, twf-2, unc-10, unc-14, unc-2, unc-3, unc-30, unc-33, unc-41,
unc-44, unc-5, unc-53, unc-6, unc-70, unc-73, unc-79, unc-86, vab-15, vab-3, W03G11.4, wdfy-3, Y39G10AR.11, Y43F8C.3, Y54G2A.26, Y64G10A.7, Y67D8C.9, Y73F8A.5, Y97E10AR.1, zag-1, zfh-2, zfp-1, ZK287.1, zoo-1, ztf-6
